GO term: negative regulation of p38MAPK cascade
Species: Sus scrofa
Database: Gene Ontology annotations
Description: Any process that stops, prevents or reduces the frequency, rate or extent of p38MAPK cascade.
Identifier: GO:1903753
Synonyms: down regulation of p38 cascade; down regulation of p38 MAPK cascade; down regulation of p38MAPK cascade; down-regulation of p38 cascade; down-regulation of p38 MAPK cascade; down-regulation of p38MAPK cascade
Parent terms: is a negative regulation of MAPK cascade; is a regulation of p38MAPK cascade
Regulates: negatively regulates p38MAPK cascade
Aspect: biological process
Evidence codes: IBA biological aspect of ancestor; IEA electronic annotation

Genes annotated directly (1):
- DUSP1 (dual specificity phosphatase 1): involved in, IBA; IEA

Genes annotated directly: involved in, IEA (6):
CYLD, DSG3, DUSP10, EZR, PTPN22, TREM2
